# PGR (progesterone receptor) (part 7 of 14)

Organism: Homo sapiens
Source: GTRD 20.06
Method: at least one ChIP-seq meta-cluster of the factor in the promoter, -1000 to +100 bp from the transcription start site

Bound genes, continued:
ENSG00000259413, ENSG00000259416, ENSG00000259421, ENSG00000259424, ENSG00000259425, ENSG00000259430, ENSG00000259433, ENSG00000259434, ENSG00000259441, ENSG00000259457, ENSG00000259459, ENSG00000259461, ENSG00000259467, ENSG00000259474, ENSG00000259475, ENSG00000259477, ENSG00000259489, ENSG00000259490, ENSG00000259493, ENSG00000259496, ENSG00000259498, ENSG00000259505, ENSG00000259512, ENSG00000259513, ENSG00000259515,
ENSG00000259521, ENSG00000259522, ENSG00000259529, ENSG00000259531, ENSG00000259532, ENSG00000259544, ENSG00000259546, ENSG00000259555, ENSG00000259557, ENSG00000259562, ENSG00000259564, ENSG00000259565, ENSG00000259569, ENSG00000259570, ENSG00000259577, ENSG00000259579, ENSG00000259580, ENSG00000259581, ENSG00000259585, ENSG00000259586, ENSG00000259592, ENSG00000259595, ENSG00000259602, ENSG00000259603, ENSG00000259609,
ENSG00000259628, ENSG00000259630, ENSG00000259632, ENSG00000259635, ENSG00000259641, ENSG00000259642, ENSG00000259652, ENSG00000259655, ENSG00000259657, ENSG00000259661, ENSG00000259664, ENSG00000259665, ENSG00000259669, ENSG00000259675, ENSG00000259676, ENSG00000259677, ENSG00000259678, ENSG00000259685, ENSG00000259687, ENSG00000259691, ENSG00000259692, ENSG00000259695, ENSG00000259699, ENSG00000259700, ENSG00000259702,
ENSG00000259703, ENSG00000259707, ENSG00000259709, ENSG00000259712, ENSG00000259717, ENSG00000259720, ENSG00000259722, ENSG00000259734, ENSG00000259738, ENSG00000259742, ENSG00000259763, ENSG00000259781, ENSG00000259784, ENSG00000259786, ENSG00000259788, ENSG00000259799, ENSG00000259826, ENSG00000259827, ENSG00000259832, ENSG00000259839, ENSG00000259843, ENSG00000259848, ENSG00000259854, ENSG00000259859, ENSG00000259863,
ENSG00000259864, ENSG00000259867, ENSG00000259869, ENSG00000259874, ENSG00000259897, ENSG00000259900, ENSG00000259910, ENSG00000259917, ENSG00000259923, ENSG00000259924, ENSG00000259929, ENSG00000259931, ENSG00000259943, ENSG00000259950, ENSG00000259953, ENSG00000259983, ENSG00000259992, ENSG00000259996, ENSG00000260000, ENSG00000260005, ENSG00000260007, ENSG00000260014, ENSG00000260018, ENSG00000260031, ENSG00000260036,
ENSG00000260051, ENSG00000260057, ENSG00000260081, ENSG00000260082, ENSG00000260093, ENSG00000260101, ENSG00000260103, ENSG00000260113, ENSG00000260123, ENSG00000260148, ENSG00000260152, ENSG00000260156, ENSG00000260165, ENSG00000260170, ENSG00000260173, ENSG00000260174, ENSG00000260184, ENSG00000260188, ENSG00000260209, ENSG00000260213, ENSG00000260219, ENSG00000260223, ENSG00000260232, ENSG00000260233, ENSG00000260235,
ENSG00000260239, ENSG00000260240, ENSG00000260249, ENSG00000260261, ENSG00000260269, ENSG00000260274, ENSG00000260275, ENSG00000260281, ENSG00000260282, ENSG00000260285, ENSG00000260290, ENSG00000260308, ENSG00000260317, ENSG00000260318, ENSG00000260328, ENSG00000260338, ENSG00000260340, ENSG00000260341, ENSG00000260342, ENSG00000260347, ENSG00000260350, ENSG00000260352, ENSG00000260357, ENSG00000260382, ENSG00000260395,
ENSG00000260403, ENSG00000260404, ENSG00000260411, ENSG00000260413, ENSG00000260420, ENSG00000260430, ENSG00000260441, ENSG00000260443, ENSG00000260455, ENSG00000260459, ENSG00000260469, ENSG00000260472, ENSG00000260475, ENSG00000260479, ENSG00000260483, ENSG00000260493, ENSG00000260498, ENSG00000260519, ENSG00000260526, ENSG00000260537, ENSG00000260549, ENSG00000260565, ENSG00000260571, ENSG00000260572, ENSG00000260576,
ENSG00000260584, ENSG00000260602, ENSG00000260608, ENSG00000260622, ENSG00000260624, ENSG00000260641, ENSG00000260650, ENSG00000260657, ENSG00000260658, ENSG00000260669, ENSG00000260678, ENSG00000260682, ENSG00000260685, ENSG00000260702, ENSG00000260714, ENSG00000260724, ENSG00000260729, ENSG00000260735, ENSG00000260742, ENSG00000260746, ENSG00000260762, ENSG00000260769, ENSG00000260774, ENSG00000260776, ENSG00000260778,
ENSG00000260782, ENSG00000260795, ENSG00000260803, ENSG00000260806, ENSG00000260812, ENSG00000260818, ENSG00000260828, ENSG00000260836, ENSG00000260837, ENSG00000260851, ENSG00000260860, ENSG00000260870, ENSG00000260874, ENSG00000260882, ENSG00000260892, ENSG00000260899, ENSG00000260900, ENSG00000260905, ENSG00000260908, ENSG00000260910, ENSG00000260914, ENSG00000260924, ENSG00000260927, ENSG00000260944, ENSG00000260971,
ENSG00000260976, ENSG00000260984, ENSG00000260990, ENSG00000260991, ENSG00000260992, ENSG00000261002, ENSG00000261007, ENSG00000261017, ENSG00000261029, ENSG00000261045, ENSG00000261047, ENSG00000261054, ENSG00000261057, ENSG00000261067, ENSG00000261071, ENSG00000261072, ENSG00000261080, ENSG00000261084, ENSG00000261094, ENSG00000261102, ENSG00000261130, ENSG00000261147, ENSG00000261197, ENSG00000261202, ENSG00000261215,
ENSG00000261220, ENSG00000261226, ENSG00000261227, ENSG00000261232, ENSG00000261233, ENSG00000261235, ENSG00000261239, ENSG00000261242, ENSG00000261259, ENSG00000261265, ENSG00000261299, ENSG00000261303, ENSG00000261326, ENSG00000261333, ENSG00000261348, ENSG00000261349, ENSG00000261353, ENSG00000261356, ENSG00000261395, ENSG00000261416, ENSG00000261419, ENSG00000261420, ENSG00000261423, ENSG00000261427, ENSG00000261431,
ENSG00000261437, ENSG00000261439, ENSG00000261442, ENSG00000261448, ENSG00000261458, ENSG00000261459, ENSG00000261461, ENSG00000261471, ENSG00000261472, ENSG00000261485, ENSG00000261487, ENSG00000261514, ENSG00000261548, ENSG00000261549, ENSG00000261553, ENSG00000261559, ENSG00000261574, ENSG00000261575, ENSG00000261582, ENSG00000261595, ENSG00000261604, ENSG00000261606, ENSG00000261608, ENSG00000261611, ENSG00000261612,
ENSG00000261614, ENSG00000261620, ENSG00000261635, ENSG00000261637, ENSG00000261645, ENSG00000261647, ENSG00000261666, ENSG00000261680, ENSG00000261691, ENSG00000261702, ENSG00000261708, ENSG00000261711, ENSG00000261717, ENSG00000261719, ENSG00000261725, ENSG00000261727, ENSG00000261732, ENSG00000261759, ENSG00000261761, ENSG00000261776, ENSG00000261779, ENSG00000261782, ENSG00000261804, ENSG00000261821, ENSG00000261831,
ENSG00000261832, ENSG00000261868, ENSG00000261884, ENSG00000261886, ENSG00000262001, ENSG00000262008, ENSG00000262048, ENSG00000262097, ENSG00000262099, ENSG00000262133, ENSG00000262140, ENSG00000262141, ENSG00000262147, ENSG00000262222, ENSG00000262248, ENSG00000262262, ENSG00000262271, ENSG00000262294, ENSG00000262302, ENSG00000262304, ENSG00000262316, ENSG00000262352, ENSG00000262400, ENSG00000262402, ENSG00000262408,
ENSG00000262420, ENSG00000262434, ENSG00000262470, ENSG00000262481, ENSG00000262488, ENSG00000262492, ENSG00000262539, ENSG00000262560, ENSG00000262561, ENSG00000262583, ENSG00000262587, ENSG00000262619, ENSG00000262633, ENSG00000262636, ENSG00000262651, ENSG00000262660, ENSG00000262670, ENSG00000262678, ENSG00000262681, ENSG00000262691, ENSG00000262692, ENSG00000262703, ENSG00000262708, ENSG00000262728, ENSG00000262730,
ENSG00000262759, ENSG00000262772, ENSG00000262791, ENSG00000262810, ENSG00000262831, ENSG00000262855, ENSG00000262879, ENSG00000262920, ENSG00000262953, ENSG00000262959, ENSG00000262961, ENSG00000262990, ENSG00000262995, ENSG00000263013, ENSG00000263017, ENSG00000263020, ENSG00000263045, ENSG00000263063, ENSG00000263082, ENSG00000263096, ENSG00000263107, ENSG00000263125, ENSG00000263126, ENSG00000263146, ENSG00000263212,
ENSG00000263293, ENSG00000263300, ENSG00000263307, ENSG00000263311, ENSG00000263312, ENSG00000263326, ENSG00000263345, ENSG00000263366, ENSG00000263370, ENSG00000263405, ENSG00000263460, ENSG00000263482, ENSG00000263551, ENSG00000263585, ENSG00000263620, ENSG00000263627, ENSG00000263709, ENSG00000263729, ENSG00000263748, ENSG00000263788, ENSG00000263798, ENSG00000263809, ENSG00000263873, ENSG00000263884, ENSG00000263917,
ENSG00000263934, ENSG00000263958, ENSG00000263963, ENSG00000264000, ENSG00000264029, ENSG00000264031, ENSG00000264057, ENSG00000264058, ENSG00000264066, ENSG00000264070, ENSG00000264093, ENSG00000264116, ENSG00000264148, ENSG00000264176, ENSG00000264187, ENSG00000264189, ENSG00000264193, ENSG00000264245, ENSG00000264300, ENSG00000264324, ENSG00000264340, ENSG00000264341, ENSG00000264373, ENSG00000264404, ENSG00000264431,
ENSG00000264435, ENSG00000264443, ENSG00000264458, ENSG00000264488, ENSG00000264527, ENSG00000264538, ENSG00000264545, ENSG00000264575, ENSG00000264589, ENSG00000264630, ENSG00000264644, ENSG00000264655, ENSG00000264659, ENSG00000264663, ENSG00000264668, ENSG00000264714, ENSG00000264772, ENSG00000264813, ENSG00000264834, ENSG00000264845, ENSG00000264860, ENSG00000264907, ENSG00000264914, ENSG00000264920, ENSG00000264930,
ENSG00000264943, ENSG00000264970, ENSG00000264971, ENSG00000265008, ENSG00000265015, ENSG00000265028, ENSG00000265031, ENSG00000265038, ENSG00000265060, ENSG00000265061, ENSG00000265099, ENSG00000265118, ENSG00000265125, ENSG00000265126, ENSG00000265136, ENSG00000265168, ENSG00000265179, ENSG00000265257, ENSG00000265262, ENSG00000265293, ENSG00000265298, ENSG00000265313, ENSG00000265316, ENSG00000265342, ENSG00000265401,
ENSG00000265408, ENSG00000265421, ENSG00000265428, ENSG00000265451, ENSG00000265453, ENSG00000265460, ENSG00000265469, ENSG00000265545, ENSG00000265574, ENSG00000265614, ENSG00000265690, ENSG00000265698, ENSG00000265743, ENSG00000265758, ENSG00000265794, ENSG00000265798, ENSG00000265799, ENSG00000265818, ENSG00000265853, ENSG00000265863, ENSG00000265883, ENSG00000265888, ENSG00000265897, ENSG00000265916, ENSG00000265934,
ENSG00000265946, ENSG00000265982, ENSG00000266003, ENSG00000266009, ENSG00000266013, ENSG00000266036, ENSG00000266050, ENSG00000266076, ENSG00000266079, ENSG00000266086, ENSG00000266101, ENSG00000266120, ENSG00000266149, ENSG00000266155, ENSG00000266179, ENSG00000266188, ENSG00000266190, ENSG00000266202, ENSG00000266208, ENSG00000266236, ENSG00000266256, ENSG00000266289, ENSG00000266302, ENSG00000266304, ENSG00000266312,
ENSG00000266364, ENSG00000266373, ENSG00000266441, ENSG00000266445, ENSG00000266448, ENSG00000266486, ENSG00000266501, ENSG00000266527, ENSG00000266535, ENSG00000266537, ENSG00000266561, ENSG00000266575, ENSG00000266604, ENSG00000266648, ENSG00000266673, ENSG00000266707, ENSG00000266718, ENSG00000266728, ENSG00000266786, ENSG00000266794, ENSG00000266818, ENSG00000266824, ENSG00000266844, ENSG00000266865, ENSG00000266885,
ENSG00000266891, ENSG00000266899, ENSG00000266904, ENSG00000266905, ENSG00000266907, ENSG00000266910, ENSG00000266913, ENSG00000266929, ENSG00000266933, ENSG00000266943, ENSG00000266946, ENSG00000266950, ENSG00000266953, ENSG00000266955, ENSG00000266960, ENSG00000266969, ENSG00000266973, ENSG00000266984, ENSG00000266994, ENSG00000266997, ENSG00000267001, ENSG00000267002, ENSG00000267014, ENSG00000267022, ENSG00000267036,
ENSG00000267047, ENSG00000267048, ENSG00000267059, ENSG00000267063, ENSG00000267082, ENSG00000267084, ENSG00000267088, ENSG00000267102, ENSG00000267110, ENSG00000267113, ENSG00000267120, ENSG00000267121, ENSG00000267125, ENSG00000267129, ENSG00000267135, ENSG00000267140, ENSG00000267142, ENSG00000267144, ENSG00000267145, ENSG00000267147, ENSG00000267150, ENSG00000267153, ENSG00000267157, ENSG00000267162, ENSG00000267166,
ENSG00000267173, ENSG00000267174, ENSG00000267178, ENSG00000267179, ENSG00000267182, ENSG00000267184, ENSG00000267188, ENSG00000267191, ENSG00000267220, ENSG00000267227, ENSG00000267228, ENSG00000267239, ENSG00000267245, ENSG00000267261, ENSG00000267265, ENSG00000267268, ENSG00000267269, ENSG00000267278, ENSG00000267280, ENSG00000267282, ENSG00000267287, ENSG00000267292, ENSG00000267299, ENSG00000267303, ENSG00000267312,
ENSG00000267314, ENSG00000267315, ENSG00000267317, ENSG00000267321, ENSG00000267322, ENSG00000267332, ENSG00000267334, ENSG00000267335, ENSG00000267336, ENSG00000267340, ENSG00000267348, ENSG00000267352, ENSG00000267359, ENSG00000267360, ENSG00000267371, ENSG00000267375, ENSG00000267383, ENSG00000267385, ENSG00000267395, ENSG00000267396, ENSG00000267398, ENSG00000267404, ENSG00000267416, ENSG00000267417, ENSG00000267418,
ENSG00000267422, ENSG00000267426, ENSG00000267432, ENSG00000267436, ENSG00000267446, ENSG00000267452, ENSG00000267463, ENSG00000267472, ENSG00000267475, ENSG00000267477, ENSG00000267480, ENSG00000267506, ENSG00000267512, ENSG00000267518, ENSG00000267519, ENSG00000267530, ENSG00000267532, ENSG00000267533, ENSG00000267550, ENSG00000267552, ENSG00000267554, ENSG00000267561, ENSG00000267570, ENSG00000267581, ENSG00000267582,
ENSG00000267583, ENSG00000267591, ENSG00000267592, ENSG00000267594, ENSG00000267597, ENSG00000267598, ENSG00000267604, ENSG00000267609, ENSG00000267611, ENSG00000267618, ENSG00000267623, ENSG00000267624, ENSG00000267629, ENSG00000267634, ENSG00000267640, ENSG00000267642, ENSG00000267648, ENSG00000267653, ENSG00000267654, ENSG00000267658, ENSG00000267661, ENSG00000267662, ENSG00000267676, ENSG00000267681, ENSG00000267685,
ENSG00000267692, ENSG00000267699, ENSG00000267706, ENSG00000267717, ENSG00000267725, ENSG00000267733, ENSG00000267736, ENSG00000267737, ENSG00000267740, ENSG00000267741, ENSG00000267742, ENSG00000267745, ENSG00000267748, ENSG00000267750, ENSG00000267751, ENSG00000267760, ENSG00000267764, ENSG00000267765, ENSG00000267767, ENSG00000267768, ENSG00000267773, ENSG00000267778, ENSG00000267779, ENSG00000267786, ENSG00000267797,
ENSG00000267799, ENSG00000267827, ENSG00000267852, ENSG00000267858, ENSG00000267895, ENSG00000267905, ENSG00000267952, ENSG00000267980, ENSG00000267986, ENSG00000267990, ENSG00000268015, ENSG00000268034, ENSG00000268053, ENSG00000268061, ENSG00000268067, ENSG00000268070, ENSG00000268080, ENSG00000268100, ENSG00000268107, ENSG00000268133, ENSG00000268148, ENSG00000268149, ENSG00000268157, ENSG00000268163, ENSG00000268173,
ENSG00000268186, ENSG00000268187, ENSG00000268205, ENSG00000268230, ENSG00000268266, ENSG00000268267, ENSG00000268279, ENSG00000268295, ENSG00000268361, ENSG00000268364, ENSG00000268379, ENSG00000268400, ENSG00000268412, ENSG00000268434, ENSG00000268510, ENSG00000268518, ENSG00000268564, ENSG00000268582, ENSG00000268589, ENSG00000268595, ENSG00000268614, ENSG00000268643, ENSG00000268660, ENSG00000268685, ENSG00000268723,
ENSG00000268729, ENSG00000268744, ENSG00000268750, ENSG00000268751, ENSG00000268784, ENSG00000268790, ENSG00000268797, ENSG00000268804, ENSG00000268823, ENSG00000268847, ENSG00000268849, ENSG00000268858, ENSG00000268864, ENSG00000268869, ENSG00000268870, ENSG00000268889, ENSG00000268942, ENSG00000268957, ENSG00000268983, ENSG00000268992, ENSG00000268997, ENSG00000269014, ENSG00000269019, ENSG00000269026, ENSG00000269032,
ENSG00000269035, ENSG00000269037, ENSG00000269038, ENSG00000269054, ENSG00000269095, ENSG00000269107, ENSG00000269110, ENSG00000269118, ENSG00000269139, ENSG00000269145, ENSG00000269148, ENSG00000269172, ENSG00000269179, ENSG00000269242, ENSG00000269253, ENSG00000269303, ENSG00000269304, ENSG00000269307, ENSG00000269321, ENSG00000269354, ENSG00000269388, ENSG00000269403, ENSG00000269419, ENSG00000269458, ENSG00000269469,
ENSG00000269471, ENSG00000269473, ENSG00000269476, ENSG00000269495, ENSG00000269514, ENSG00000269516, ENSG00000269533, ENSG00000269546, ENSG00000269547, ENSG00000269580, ENSG00000269584, ENSG00000269590, ENSG00000269622, ENSG00000269637, ENSG00000269646, ENSG00000269667, ENSG00000269681, ENSG00000269693, ENSG00000269737, ENSG00000269749, ENSG00000269755, ENSG00000269761, ENSG00000269800, ENSG00000269806, ENSG00000269811,
ENSG00000269837, ENSG00000269842, ENSG00000269848, ENSG00000269859, ENSG00000269896, ENSG00000269921, ENSG00000269939, ENSG00000269945, ENSG00000269954, ENSG00000269961, ENSG00000269966, ENSG00000269968, ENSG00000270008, ENSG00000270024, ENSG00000270067, ENSG00000270069, ENSG00000270084, ENSG00000270090, ENSG00000270098, ENSG00000270110, ENSG00000270132, ENSG00000270136, ENSG00000270149, ENSG00000270160, ENSG00000270177,
ENSG00000270188, ENSG00000270204, ENSG00000270228, ENSG00000270234, ENSG00000270236, ENSG00000270244, ENSG00000270246, ENSG00000270252, ENSG00000270258, ENSG00000270259, ENSG00000270269, ENSG00000270275, ENSG00000270287, ENSG00000270299, ENSG00000270301, ENSG00000270313, ENSG00000270316, ENSG00000270321, ENSG00000270324, ENSG00000270330, ENSG00000270332, ENSG00000270343, ENSG00000270344, ENSG00000270354, ENSG00000270369,
ENSG00000270371, ENSG00000270381, ENSG00000270385, ENSG00000270393, ENSG00000270405, ENSG00000270411, ENSG00000270412, ENSG00000270419, ENSG00000270427, ENSG00000270433, ENSG00000270434, ENSG00000270435, ENSG00000270443, ENSG00000270475, ENSG00000270488, ENSG00000270492, ENSG00000270494, ENSG00000270497, ENSG00000270499, ENSG00000270500, ENSG00000270504, ENSG00000270532, ENSG00000270555, ENSG00000270560, ENSG00000270562,
ENSG00000270575, ENSG00000270576, ENSG00000270587, ENSG00000270591, ENSG00000270593, ENSG00000270598, ENSG00000270604, ENSG00000270605, ENSG00000270607, ENSG00000270614, ENSG00000270619, ENSG00000270623, ENSG00000270632, ENSG00000270652, ENSG00000270666, ENSG00000270673, ENSG00000270680, ENSG00000270681, ENSG00000270682, ENSG00000270689, ENSG00000270690, ENSG00000270695, ENSG00000270699, ENSG00000270705, ENSG00000270706,
ENSG00000270708, ENSG00000270710, ENSG00000270711, ENSG00000270712, ENSG00000270713, ENSG00000270714, ENSG00000270718, ENSG00000270739, ENSG00000270750, ENSG00000270753, ENSG00000270754, ENSG00000270761, ENSG00000270764, ENSG00000270766, ENSG00000270767, ENSG00000270775, ENSG00000270780, ENSG00000270781, ENSG00000270788, ENSG00000270799, ENSG00000270808, ENSG00000270811, ENSG00000270814, ENSG00000270830, ENSG00000270837,
ENSG00000270839, ENSG00000270849, ENSG00000270861, ENSG00000270868, ENSG00000270870, ENSG00000270874, ENSG00000270876, ENSG00000270889, ENSG00000270896, ENSG00000270897, ENSG00000270912, ENSG00000270915, ENSG00000270919, ENSG00000270929, ENSG00000270954, ENSG00000270957, ENSG00000270975, ENSG00000270976, ENSG00000270977, ENSG00000270980, ENSG00000270982, ENSG00000270987, ENSG00000270992, ENSG00000270993, ENSG00000270997,
ENSG00000271002, ENSG00000271013, ENSG00000271022, ENSG00000271025, ENSG00000271028, ENSG00000271040, ENSG00000271047, ENSG00000271048, ENSG00000271071, ENSG00000271075, ENSG00000271086, ENSG00000271099, ENSG00000271100, ENSG00000271101, ENSG00000271105, ENSG00000271115, ENSG00000271119, ENSG00000271129, ENSG00000271136, ENSG00000271138, ENSG00000271149, ENSG00000271159, ENSG00000271163, ENSG00000271173, ENSG00000271180,
ENSG00000271187, ENSG00000271192, ENSG00000271196, ENSG00000271200, ENSG00000271202, ENSG00000271215, ENSG00000271219, ENSG00000271220, ENSG00000271232, ENSG00000271240, ENSG00000271251, ENSG00000271253, ENSG00000271264, ENSG00000271269, ENSG00000271275, ENSG00000271283, ENSG00000271315, ENSG00000271318, ENSG00000271332, ENSG00000271335, ENSG00000271336, ENSG00000271338, ENSG00000271357, ENSG00000271361, ENSG00000271362,
ENSG00000271365, ENSG00000271370, ENSG00000271377, ENSG00000271378, ENSG00000271380, ENSG00000271385, ENSG00000271397, ENSG00000271412, ENSG00000271418, ENSG00000271423, ENSG00000271428, ENSG00000271429, ENSG00000271430, ENSG00000271437, ENSG00000271443, ENSG00000271462, ENSG00000271474, ENSG00000271483, ENSG00000271490, ENSG00000271494, ENSG00000271495, ENSG00000271500, ENSG00000271525, ENSG00000271526, ENSG00000271536,
ENSG00000271537, ENSG00000271538, ENSG00000271543, ENSG00000271547, ENSG00000271559, ENSG00000271569, ENSG00000271573, ENSG00000271576, ENSG00000271581, ENSG00000271586, ENSG00000271587, ENSG00000271596, ENSG00000271598, ENSG00000271606, ENSG00000271608, ENSG00000271609, ENSG00000271612, ENSG00000271616, ENSG00000271618, ENSG00000271625, ENSG00000271631, ENSG00000271654, ENSG00000271666, ENSG00000271680, ENSG00000271681,
ENSG00000271693, ENSG00000271698, ENSG00000271707, ENSG00000271711, ENSG00000271714, ENSG00000271727, ENSG00000271741, ENSG00000271779, ENSG00000271784, ENSG00000271810, ENSG00000271849, ENSG00000271853, ENSG00000271855, ENSG00000271857, ENSG00000271874, ENSG00000271880, ENSG00000271888, ENSG00000271889, ENSG00000271894, ENSG00000271918, ENSG00000271938, ENSG00000271949, ENSG00000271959, ENSG00000271977, ENSG00000271980,
ENSG00000271991, ENSG00000272021, ENSG00000272053, ENSG00000272057, ENSG00000272068, ENSG00000272078, ENSG00000272081, ENSG00000272086, ENSG00000272104, ENSG00000272135, ENSG00000272139, ENSG00000272145, ENSG00000272146, ENSG00000272154, ENSG00000272162, ENSG00000272170, ENSG00000272172, ENSG00000272180, ENSG00000272192, ENSG00000272195, ENSG00000272205, ENSG00000272250, ENSG00000272259, ENSG00000272269, ENSG00000272273,
ENSG00000272277, ENSG00000272281, ENSG00000272282, ENSG00000272299, ENSG00000272346, ENSG00000272356, ENSG00000272367, ENSG00000272381, ENSG00000272383, ENSG00000272384, ENSG00000272387, ENSG00000272389, ENSG00000272400, ENSG00000272407, ENSG00000272410, ENSG00000272431, ENSG00000272436, ENSG00000272438, ENSG00000272443, ENSG00000272446, ENSG00000272459, ENSG00000272476, ENSG00000272502, ENSG00000272508, ENSG00000272523,
ENSG00000272524, ENSG00000272525, ENSG00000272546, ENSG00000272554, ENSG00000272556, ENSG00000272562, ENSG00000272601, ENSG00000272617, ENSG00000272619, ENSG00000272639, ENSG00000272645, ENSG00000272647, ENSG00000272657, ENSG00000272660, ENSG00000272662, ENSG00000272663, ENSG00000272677, ENSG00000272679, ENSG00000272692, ENSG00000272693, ENSG00000272694, ENSG00000272710, ENSG00000272721, ENSG00000272734, ENSG00000272741,
ENSG00000272752, ENSG00000272762, ENSG00000272772, ENSG00000272789, ENSG00000272801, ENSG00000272815, ENSG00000272822, ENSG00000272834, ENSG00000272853, ENSG00000272865, ENSG00000272869, ENSG00000272888, ENSG00000272894, ENSG00000272896, ENSG00000272897, ENSG00000272911, ENSG00000272916, ENSG00000272921, ENSG00000272927, ENSG00000272931, ENSG00000272933, ENSG00000272967, ENSG00000272969, ENSG00000272980, ENSG00000272981,
ENSG00000272989, ENSG00000272994, ENSG00000273004, ENSG00000273007, ENSG00000273015, ENSG00000273025, ENSG00000273030, ENSG00000273046, ENSG00000273047, ENSG00000273049, ENSG00000273062, ENSG00000273066, ENSG00000273084, ENSG00000273088, ENSG00000273106, ENSG00000273129, ENSG00000273137, ENSG00000273142, ENSG00000273151, ENSG00000273154, ENSG00000273155, ENSG00000273167, ENSG00000273179, ENSG00000273184, ENSG00000273189,
ENSG00000273217, ENSG00000273244, ENSG00000273249, ENSG00000273252, ENSG00000273259, ENSG00000273269, ENSG00000273270, ENSG00000273272, ENSG00000273291, ENSG00000273297, ENSG00000273299, ENSG00000273331, ENSG00000273340, ENSG00000273341, ENSG00000273345, ENSG00000273352, ENSG00000273360, ENSG00000273398, ENSG00000273432, ENSG00000273433, ENSG00000273444, ENSG00000273472, ENSG00000273485, ENSG00000273512, ENSG00000273536,
ENSG00000273537, ENSG00000273541, ENSG00000273571, ENSG00000273586, ENSG00000273596, ENSG00000273612, ENSG00000273618, ENSG00000273623, ENSG00000273628, ENSG00000273637, ENSG00000273654, ENSG00000273658, ENSG00000273674, ENSG00000273677, ENSG00000273704, ENSG00000273712, ENSG00000273720, ENSG00000273721, ENSG00000273724, ENSG00000273734, ENSG00000273750, ENSG00000273782, ENSG00000273784, ENSG00000273796, ENSG00000273800,
ENSG00000273812, ENSG00000273870, ENSG00000273885, ENSG00000273894, ENSG00000273908, ENSG00000273933, ENSG00000273948, ENSG00000273961, ENSG00000273998, ENSG00000274006, ENSG00000274051, ENSG00000274086, ENSG00000274114, ENSG00000274154, ENSG00000274167, ENSG00000274173, ENSG00000274197, ENSG00000274212, ENSG00000274214, ENSG00000274225, ENSG00000274245, ENSG00000274259, ENSG00000274265, ENSG00000274269, ENSG00000274272,
ENSG00000274293, ENSG00000274310, ENSG00000274317, ENSG00000274322, ENSG00000274326, ENSG00000274344, ENSG00000274353, ENSG00000274356, ENSG00000274396, ENSG00000274397, ENSG00000274420, ENSG00000274430, ENSG00000274468, ENSG00000274491, ENSG00000274500, ENSG00000274520, ENSG00000274527, ENSG00000274547, ENSG00000274579, ENSG00000274605, ENSG00000274627, ENSG00000274647, ENSG00000274693, ENSG00000274702, ENSG00000274709,
ENSG00000274717, ENSG00000274721, ENSG00000274730, ENSG00000274732, ENSG00000274740, ENSG00000274748, ENSG00000274760, ENSG00000274798, ENSG00000274817, ENSG00000274823, ENSG00000274832, ENSG00000274836, ENSG00000274864, ENSG00000274874, ENSG00000274884, ENSG00000274892, ENSG00000274915, ENSG00000274922, ENSG00000274934, ENSG00000274949, ENSG00000274985, ENSG00000275001, ENSG00000275015, ENSG00000275033, ENSG00000275038,
ENSG00000275069, ENSG00000275115, ENSG00000275130, ENSG00000275134, ENSG00000275146, ENSG00000275157, ENSG00000275161, ENSG00000275163, ENSG00000275198, ENSG00000275201, ENSG00000275206, ENSG00000275294, ENSG00000275312, ENSG00000275315, ENSG00000275348, ENSG00000275372, ENSG00000275381, ENSG00000275386, ENSG00000275387, ENSG00000275395, ENSG00000275400, ENSG00000275406, ENSG00000275419, ENSG00000275437, ENSG00000275468,
ENSG00000275503, ENSG00000275527, ENSG00000275559, ENSG00000275589, ENSG00000275609, ENSG00000275613, ENSG00000275630, ENSG00000275634, ENSG00000275645, ENSG00000275646, ENSG00000275647, ENSG00000275666, ENSG00000275673, ENSG00000275674, ENSG00000275675, ENSG00000275693, ENSG00000275733, ENSG00000275756, ENSG00000275784, ENSG00000275801, ENSG00000275811, ENSG00000275827, ENSG00000275839, ENSG00000275860, ENSG00000275871,
ENSG00000275875, ENSG00000275906, ENSG00000275915, ENSG00000275919, ENSG00000275929, ENSG00000275939, ENSG00000275942, ENSG00000275944, ENSG00000275945, ENSG00000275948, ENSG00000275956, ENSG00000275958, ENSG00000275980, ENSG00000275981, ENSG00000276015, ENSG00000276048, ENSG00000276058, ENSG00000276067, ENSG00000276087, ENSG00000276089, ENSG00000276100, ENSG00000276105, ENSG00000276107, ENSG00000276116, ENSG00000276140,
ENSG00000276141, ENSG00000276179, ENSG00000276185, ENSG00000276189, ENSG00000276206, ENSG00000276210, ENSG00000276229, ENSG00000276233, ENSG00000276302, ENSG00000276332, ENSG00000276413, ENSG00000276418, ENSG00000276426, ENSG00000276431, ENSG00000276494, ENSG00000276496, ENSG00000276528, ENSG00000276530, ENSG00000276535, ENSG00000276538, ENSG00000276569, ENSG00000276570, ENSG00000276576, ENSG00000276586, ENSG00000276609,
ENSG00000276627, ENSG00000276637, ENSG00000276664, ENSG00000276667, ENSG00000276670, ENSG00000276673, ENSG00000276678, ENSG00000276680, ENSG00000276685, ENSG00000276718, ENSG00000276722, ENSG00000276763, ENSG00000276771, ENSG00000276784, ENSG00000276805, ENSG00000276828, ENSG00000276859, ENSG00000276897, ENSG00000276923, ENSG00000276940, ENSG00000276945, ENSG00000276949, ENSG00000276958, ENSG00000276972, ENSG00000276975,
ENSG00000276991, ENSG00000277013, ENSG00000277035, ENSG00000277041, ENSG00000277072, ENSG00000277099, ENSG00000277108, ENSG00000277112, ENSG00000277119, ENSG00000277129, ENSG00000277133, ENSG00000277142, ENSG00000277162, ENSG00000277188, ENSG00000277192, ENSG00000277206, ENSG00000277227, ENSG00000277269, ENSG00000277288, ENSG00000277306, ENSG00000277311, ENSG00000277324, ENSG00000277327, ENSG00000277357, ENSG00000277413
